NONMMUG033690
Mus musculus, miEAA, NPInter precursor

microRNAs (3):
mmu-mir-152 mmu-mir-148b mmu-mir-148a
